Organism: Homo sapiens
Source: GTRD 20.06
Method: at least one ChIP-seq meta-cluster of the factor in the promoter, -1000 to +100 bp from the transcription start site

Bound genes (2040):
BCKDHA, GOLGB1, FXR2, ZBTB7A, TBC1D10B, VRK1, ITSN1, EIF2S1, INO80B, AC069185.1, ENSG00000267146, RPL35AP10, RAB35, SLCO5A1, GABARAP, ENSG00000248351, SMIM14, HEY2, KCNIP2-AS1, BLOC1S5, ZC3H3, PPM1K-DT, SNX1, ENSG00000258457, ENSG00000255568,
XAB2, CPNE3, PRR16, EIF4A2, ZZZ3, HSP90AB1, RACGAP1, CHAF1A, AP2M1, SLC38A4-AS1, MTR, PPP2R5E, MOV10, SRRT, TOP2A, ZC3H14, CENPK, CCDC150, TAX1BP3, NUAK1, AC005009.1, H2BC16P, CYP51A1, FGFRL1, AK2,
CAMTA1, GPBP1L1, NEMP1, IBTK, MOB3A, COPB2, TMEM160, ZNF281, AL158835.2, DHX40, PDE7A, ENSG00000267261, PA2G4, AP5M1, AC104823.1, RPRD1A, AFTPH, NOB1, XPO7, MIR5188, PIERCE2, AC084706.1, STT3A, AL356488.2, TMEM30A-DT,
RPL13AP26, NME1-NME2, BSDC1, CFAP251, LINC02693, RASAL2-AS1, UTP3, AC015802.4, BCL7C, RNF6, ENSG00000228327, CEP89, ARF3, CERS5, TXNIP, ENSG00000227540, WDR20, ZFYVE27, TRAFD1, RN7SKP38, E2F3, SEC1P, TEPSIN, MEF2A, ENSG00000273269,
COX7A2, FAM216A, RAB4B, PMEL, UQCRC1, RPL4, ZFYVE19, IRGQ, FBXL9P, NDUFA5, PLCD1, PDP2, VPS26A, ITGA9-AS1, ENSG00000224505, PET100, EIF2B3, USP2-AS1, FOXK1, ENPP4, PPP1R12B, RPL10P15, HSD11B1L, MFF-DT, COX11,
LINC00838, ABLIM2, FBXO36, GRINA, LINC02282, RPS6KA5, HSPE1, R3HDM2, TCAF1, ZNF280C, CT66, GTF2I, TRIP10, ZNF37A, DHX34, EXOSC5, CP, RPL23AP11, GBA1, TPCN1, TMEM38A, WDCP, NAPA, STK17A, ENSG00000256969,
MAD2L2, CCHCR1, SERTAD2, PRKACA, LINC02614, EML1, SURF4, LENG1, MTMR14, TRMT1L, MTRFR, PRXL2B, RMP64, RNU5E-6P, SNHG1, SIL1, ENSG00000266673, TUFM, PPP2R3A, ENSG00000259053, AL512625.2, FRMD5, NANP, SCAF11, RAB6A,
MAP3K11, MACROD2, LINS1, AC010487.3, KLHL24, ENSG00000269388, QRICH1, AC004156.1, ENSG00000237854, MON2, CALM1, CDC37L1-DT, MAU2, STAT2, CCDC77, ANAPC2, ELMO2, RAB4A-AS1, CCDC92, PRKRA, ATG2A, RAB5C, CNOT3, TDRKH, LOC105370921,
TSEN54, UVSSA, ENSG00000188280, TESK2, LRP6, INO80B-WBP1, TMEM79, PXN-AS1, RSBN1, PPRC1, ZNF318, NDUFV1-DT, CAND1, SSNA1, TICRR, MIR638, ENSG00000236172, RNA5SP198, LOC124901405, FRA10AC1, EBLN3P, GOLGA5, WIPI1, ENSG00000238290, HOXC13,
RNF32, PTTG1IP, CLEC16A, LIN52, CLP1, MAF1, CCNE2, RPIA, INTS9, MIR367, ANKFY1, ZFYVE26, TDRKH-AS1, ENSG00000214106, KCTD9, ENSG00000144455, CALD1, POLK, CHN2, ENSG00000264920, ICMT-DT, MT-RNR1, TMEM41B, TRNAU1AP, RAI14,
C19orf44, TSC22D1, ENSG00000197912, MAP2K2, TCF19, OCIAD1, PJVK, GFI1B, CYB5R5, SPC25, EPS15L1, KCNAB2, FBXO3, PAN2, ENSG00000215447, KYAT3, MIR3681HG, SLFN12, TCERG1, AC084346.1, USP2, BCL2L1, PEX16, AC090138.1, RPS11,
TTLL7, ENSG00000246560, SMC4, IQGAP1, AFG3L2, GZF1, KCTD13, FBXL12, BANCR, PANK2, RYR3, MPV17L2, MIS18A, AC134349.1, PCGF3, EZR, KCTD21-AS1, NDUFV1, ELP3, GNB2, DOP1B, EDRF1-DT, PITX2, ENSG00000231154, ZNF225,
RND2, FAM86KP, NFKBIB, AP000786.1, POLN, AC034102.3, HUS1, MALAT1, TOGARAM1, RNGTT, AD000671.3, CNOT1, CETN3-AS1, MTMR4, SPSB3, PGRMC2, ZNF256, CANT1, ENSG00000230021, GABRB3, ATXN1L, ENSG00000228624, EIF2AK3-DT, COPS6, HOXD8,
COTL1, PEAK1, POLR2E, MIR4479, CDC42SE1, RBM12B-DT, ENSG00000263293, PARP1, PSMD14-DT, HNRNPC, HPAT5, STX1A, ETV5, ANKRD16, GM2A, CASKIN2, TMEM14B-DT, LRCH4, ZCCHC8, RNU2-17P, ZMYND8, HSP90B1, ENSG00000263809, KIZ, HNRNPUL1,
MIR22HG, AL138966.2, CHMP4B, ZSCAN22, KLHDC3, ENSG00000280987, AC002310.4, PAN3, CENPQ, CENPU, TULP3, ATXN2-AS, HNRNPL, EIF2AK3, SNAI3-AS1, ENSG00000280247, TMEM263, SEL1L, EMG1-1, EMC6, PELP1, FAM86FP, KIAA1586, CHD9, CITED4,
HMG20A, ENSG00000229388, NR2C1, ARPC5, NUDC, ATP5ME, TUBGCP5, DNAJC30, RNH1, LOC105372430, CDC42, ZFP14, MKRN1, GLO1, KBTBD6-DT, LDB2, TDP1, BCL2L2, AL118558.3, LOC124900430, MCOLN1, FGFR1OP2, AL161937.1, CCT8, RRP1,
CDK12, VCP, AL592430.2, CALR3, KIAA0586, RPL27, ENSG00000227110, ANP32E, AJUBA, LAMTOR2, AKAP10, RIDA, METTL15, RPH3A, ENSG00000264772, RAP1A, RANBP6, ZC3H6, MGRN1, SNRPC, LRRC45, OSBP, ENSG00000196826, MEGF8, BIRC5,
RPL23AP33, TCEANC2, LIN37, PHTF2, LOC100289416, TMEM115, POFUT2, SACM1L, AC115622.1, ENSG00000261349, ENSG00000257379, TRMT44, H2BC6, AC127002.2, ARID2, MADCAM1, GOLGA7, EIF2B1, C1orf159, PFN2, DSN1, MIR3190, ERCC6L2-AS1, ENSG00000267282, SOX5,
PCCA, ZNF473, TFCP2, TMED1, MORF4L2, GABPB2, DDA1, UBE2I, ISOC2, ACTL6A, RAD51AP2, ENY2, TP53BP1, PHIP, RAB5B, PRR13, HAUS3, ING1, NPTN, C6orf89, AIMP2, RNF34, PHB2, ZNF689, GPAA1,
RNPC3, VRK3, LINC02408, ADPGK, BORCS8, MAZ, ACVR1, ATF7IP, RIC8B, LRRTM3, ENSG00000228782, NOLC1, LAMTOR3, CALCOCO1, MRTFA, SNORD27, FOXJ3, PDIA5, ENSG00000272162, TOMM40, ATOH1, MAN1B1-DT, ZNF576, SMPD1, C15orf40,
UBQLN4, OTX2, AC009133.4, ENSG00000271853, MEPCE, TOM1L2, PFKFB2, EHD1, WDPCP, ENSG00000268892, PPWD1, UBP1, ZNF3, NOP14, GATAD2B, LPXN, PDK1, BTRC, SIRT2, HSP90AA1, LOC124907725, C22orf39, EML4, OGA, DPYSL2,
HIRA, RXRB, CARNMT1, NDUFAF4, ENSG00000212127, PAOX, AP000781.1, SLC25A26, LOC124902453, ASNS, STXBP4, HIF1A, LACTB2, ZNF286A, HMGCR, SLU7, FDPS, CDIP1, MT-ATP6, NCDN, AC053503.5, LMCD1, RPL26, UNC80, ENSG00000198948,
TGIF1, PGAM1, USP30, SP2, METTL2B, BBX, ALKBH7, DNM2, CENPL, ZNF664, GOT2, CFAP119, CDC5L, SP5, ENSG00000261485, AC064836.3, TRAPPC9, MRPS7, ENSG00000253720, TMEM218, ERO1B, CCNG2, ZNF7, DCAF11, USP3,
ZNF888, TUBG1, TMEM59, GABPB1, ENSG00000258017, DESI2, KATNB1, OSCP1, PTDSS2, AP3S2, GTF3C2, HDGFL2, PSMG4, EXD1, ENSG00000177822, GINM1, WDR47, ENSG00000257135, MDH1, TXNDC11, NSL1, CACTIN, LOC124904048, CNPY3, PGBD4,
RBM15B, CNKSR3, RPL24P3, ARMH4, RMDN3, VPS37D, ENSG00000234261, SEC31A, RPS19, ANKHD1, CBX1, UBE2D2, ABCC5, ZNF821, GSPT1, CALM2, DGLUCY, CCDC88A, EIF3E, PGP, ZMIZ1-AS1, PRADC1, SULF1, ENSG00000232455, ARRDC4,
ESCO2, UBR2, ENSG00000171570, STT3A-AS1, CCDC174, FBXO11, SLC35F5, PRPF39-DT, R3HDM2-DT, STIP1, AC092720.1, TAOK2, RNU4-2, PEX10, OSBPL1A, TTC21B, LSM4, GGA3, SAMD4A, RNVU1-19, FAAP24, HDGF, LOC124901355, TAOK3, EXOC5,
RBL1, ENSG00000279845, ALDH6A1, MYPOP, EGLN3, RBX1, PPFIA3, ETFDH, RBM15, LRATD2, ARSK, CHCHD4, ENSG00000141979, THYN1, LOC105370969, LINC01508, DNLZ, MAD1L1, TRAM1, LATS1, AC068768.1, NCOA4, RMND1, PRCC, ENSG00000258636,
C1orf74, FMNL3, DICER1, ANK3, TMED7, PDE6D, RECQL, POLR3G, SF3B1, ADIPOR1, TUBGCP3, TENT5C, ICMT, SGTA, ATXN2, SEL1L2, STK25, TOR1AIP1, PPP5C, TSC1, SIVA1, XKR9, PARD3, WWC2, ENSG00000224897,
GSR, EP400P1, HELB, ZCCHC24, VPS8, ACOT13, ATP6V1C1, SETD5, UFD1-AS1, AC005332.1, AC067930.1, EPCIP-AS1, ASPH, NME1, C19orf38, ENSG00000260927, STKLD1, NOL7, DICER1-AS1, HP1BP3, AC015726.2, FBXO46, SRRM5, EIF4ENIF1, CCDC86,
CYP2AC1P, FAM86JP, MT-TP, RAD9B, PSENEN, ENSG00000233806, BAG1, DCAF1, ENSG00000273796, METTL13, NUDCD1, RBM39, NDEL1, THUMPD3-AS1, SLC25A32, SIRT4, MTMR12, OSBPL10, BUD23, ENSG00000258465, IVD, ST3GAL1, AK7, SMIM14-DT, MIR3688-2,
RBM47, ENSG00000268790, MIR6089, ENSG00000234177, RSRP1, ZFP91, AKTIP, HSPA8, MARS1, TJP2, ACTN3, NTAQ1, LEPROT, ZNF559, CMC1, TMCO1, AC001226.1, MVD, PLAC9, LIAT1, ENSG00000227028, LINC01649, CHMP5, CHPF, HMGCS1,
WIPI2, CRTC1, LOC105371430, SARAF, RRM2B, ZKSCAN2, HMBOX1, TFAP4, GPRC5D-AS1, SMNDC1, CCNF, WDR81, PTPN23-DT, EFCAB13, SPAG7, ASNSD1, FAM220A, MT-TF, ENSG00000272869, LARP4, CDCA2, ENSG00000259132, DCPH1, LRIG1, SNORD25,
YIF1B, NUP107, MIR302A, AC084125.1, ENSG00000174840, STX18-AS1, ENSG00000280451, CHST12, RASAL2, SRSF1, GTPBP1, SPRTN, RTN2, FAM76A, CDC16, NQO2, ENSG00000245526, SP4, RBM15-AS1, SLC7A6OS, EFCAB6-DT, SLC3A2, SYNGR4, ACAD8, PALS2,
ACOX3, XPO5, DPYSL3, ACTN4, ORMDL3, PPP1R16B, ITPRID1, STARD9, KAZALD1, TTBK2, ENSG00000269139, CASC2, SEC24C, RNF126, TTLL12, NKIRAS1, CFAP20, FILIP1, ZFYVE21, PTPN4, FAM117A, GFPT2, RNU6-173P, CAPZA2, AF111167.1,
ATL3, EIF4E3, ZHX1-C8orf76, ENSG00000280186, KDM5C, PHF20L1, FH, PPP5D1P, RFXANK, AC008250.1, ENSG00000282381, KAT7, ISCU, SPAG9, HOMEZ, ENSG00000247735, VIRMA, NRDE2, ZNF816, NAT9, PPP3CB-AS1, OTX1, SNHG21, CCNI, RRP12,
PIAS4, RAB35-AS1, LAMB1, MYL11, CCDC61, SMARCA4, RTF1, MIR4757, AGBL5, LSM14B, SRFBP1, TEDC1, PRH1-PRR4, RNF43, PNKD, EVI5, PARP10, PSAT1, ZSWIM4, LOC105371200, C6orf141, H2AZ2-DT, POLG2, SEC62, SND1,
LINC00862, SNORD26, GSPT2, TAF5, BTF3, STX2, NOC3L, SLC15A2, AKT1S1, PRPF31, DRC10, EXOC8, IMP3, TMEM69, TOLLIP-DT, TMEM18, ENSG00000250068, DMXL2, RAB43, TNRC6C, EPHA7, ACTR3, CERT1, SFXN2, RAP2B,
AVPI1, ATXN2L, TNFAIP1, NFE2L1, MPHOSPH9, TCF7L2, AAMP, PNRC1-DT, CLASP1, OGT, TOLLIP, SHKBP1, EBNA1BP2, LINC01089, GMPPA, MYH9, UGGT2, TAF12, MTHFD2P1, CCSER2, HNRNPA1, ANK2, MIR302D, PPP2R5B, MIEF1,
ENSG00000234350, AC025465.3, AC013565.3, ANP32A, WTAP, CDC6, ANGPT1, ACSL1, TMEM63B, ACLY, SH3BP2, PELI1, RNF32-DT, CRLS1, CDH10, PHF21A, LSG1, IZUMO4, TMED7-TICAM2, TFPT, LURAP1L-AS1, MOBP, PSMD2, DZANK1, ARMH3,
SEPTIN9, VMP1, TIMM9, USF3, DNAJB5-DT, EIF5, NUDT16, KCTD10, RGS5, ENSG00000240875, HECW1, VPS28, TTC41P, RBM42, SRP19, PHF23, AC083880.1, AASS, CEP131, RPL21P112, RSU1, FERMT2, VAPB, ZNF341-AS1, FAM86DP,
ENSG00000237923, OSER1-DT, UBIAD1, ENSG00000246263, KHDRBS1, GBF1, NFX1, RBMXL1, SYPL1, C4orf46, AIRIM, EFHC1, DCLK1, LRRTM4, ENSG00000268400, ZNF337, MIR320C1, KCTD2, ABCA7, LINC00467, FOXRED2, EIF2S2, CNP, RIBC2, FBXL5,
PUM1, AC010504.1, EFCAB11, ERMN, ZWILCH, SLC25A42, FDXR, ITGB8, ZNF8-ERVK3-1, DIDO1, VCF1, PPP4R3B-DT, HSPBAP1, GPI, TCF4, WAPL-DT, CCT3, CTNNB1, C8orf88, ENSG00000253111, LINC01870, GTF3C2-AS2, AL392023.1, EIF3D, NUP153,
CASC3, E2F6, SERTAD3-AS1, ENSG00000235043, LOC124900267, NUDT16-DT, MATR3, EMD, AC004895.1, TTC7B-AS1, RAB1A, LOC105372480, AC004771.4, ENSG00000188223, INTS13, MIR302C, MCM8-AS1, RNF111, RAC1, AC104123.1, INPP5F, CAMK2G, RMST, EVL, VWA8,
AC117394.2, LEPR, NCOA2, ULK2, ENSG00000119812, DLD, ZNF277, PTEN, EPHA6, TSPAN31, ISLR2, ACCS, DEDD, RANBP1, PELP1-DT, VPS51, AC011498.1, IFT81, RXYLT1, NXN, PKNOX1, NUP42, C1D, KLF10, ACAD9,
RNU7-88P, SH2B1, PCED1B, PEX19, AC147067.1, SARNP, PSIP1, DDX23, RPL36, MYADM, TTI2, SKA3, H3-3B, EXPH5, AP2S1, IFT80, NQO2-AS1, DPPA4, PAIP2B, TIPIN, LINC01124, TSSC4, CBX5, ZNF280D, RBPJ,
SDHB, STYXL1, GRK4, TDP2, CRYZL1, RBM4B, ATAD2, PSME3IP1, SERTAD3, COPS7B, LOC100507250, ANKRD30A, IFT54, EDRF1, ZHX1, LDLRAD3, MIR1245B, NELFB, ENSG00000272822, FOXA3, RPL10A, AC026471.5, PMS2, ABHD5, LEO1,
TMEM94, SPRED1, TLE6, AP1G1, MIR3678, KLLN, CCDC88C, ZNF687-AS1, SEH1L, LMAN2, ENSG00000255139, GID4, AL353708.1, PGAP4, ENSG00000250488, DMXL1, YOD1, BCO1, AKAP8L, RAD18, RPLP2P1, HIVEP1, TATDN3, MGMT, DDX5,
RELL1, Z99572.1, GASK1B-AS1, ENSG00000233098, MDM4, LETM1, PAXBP1, H2BC4, ENSG00000274874, PLS1, CLTC, PRMT5, TRA2B, ENSG00000255104, RGL1, SKIC3, SLC7A11, ELL2, PPAT, AC105271.1, LRRC28, RFX2, DEDD2, OSBPL9, FGFR3,
PRDX1, OXSM, ENSG00000243440, ZNF292, MT-TT, HESX1, CEP95, SLC17A7, MACIR, UBE2C, MRPL55, CEMP1, NUBP2, GATAD2A, ASXL1, SOX6, H2BC14, VKORC1L1, ETV4, DNAJC11, JAG1, PPP1CA, PLBD2, TUBD1, CCNB2,
RAP2A, TMCC3, AC104461.1, EFCAB6, SMG1P3, CYP1B1-AS1, ZNF8-DT, AC110769.2, ZNF808, ZNF285, UTP11, ZNF140, AC090844.2, PUM2, STK32C, UNC79, ATG9A, XRCC2, LMBR1, DBP, ZBED11, MFF, TBC1D17, SLC41A3-AS1, MRPL37,
PLEKHB2, ABCF3, MICOS13, IFT27, AL035701.1, PDE2A, SLC38A12, TASOR, SKA2, RMDN1, ORMDL2, FOXK2, TFAP2A, H2AC14, TMEM209, GRPEL1, STX17, ENSG00000229539, NUP93, BRWD1, KDM5A, KDM4A, STARD5, DCAF13, PHF12,
CHRAC1, ERCC6L2, MRPL44, ZNF555, BACH2, IPMK, SAP30, ENSG00000267001, ACADSB, CRIPT, AC008572.1, CIAO1, ARHGEF12, TMEM127, GRB2, PEMT, ENSG00000130703, UBR5, PLD6, POLA2, GPBP1, PRKN, POLDIP3, PPP6R1, POP1,
H2BC5, KBTBD6, TSACC, RAD51B, AL137856.1, PRH1, PACRG, INTS4, OSER1, SLC41A3, ENSG00000230832, C2CD2, GPC1, RETREG3, RCOR3, ZNF764, TPM1, PROSER3, SCAF4, HSPD1, TXNRD2, NPM1, TENT5C-DT, ATP5F1B, MRPL14,
SP1, UFSP1, MTCH2, AL133551.1, ATF2, SAP30-DT, TMEM263-DT, UBE2D3, TUBA1B, TMEM60, FRAT2, NAMPT-AS1, SMIM10L2B, XRCC5, KIAA0319L, PHLDB2, AC026202.2, TXNDC9, CEP83-DT, RBM25, LINC01333, RPS6KB2, CDC37L1, SOX2-OT, SMDT1,
TRAF2, RBSN, PPFIA4, DXO, CALU, RPEP1, BTBD10, FHL1P1, ARL3, ODC1, ENSG00000259750, CCPG1, RNF181, MCM3AP-AS1, RPLP0, H2AZ2, G3BP1, POGZ, USP37, SLC11A2, RNF227, CDK2AP2, SACK1D, MYH9-DT, ENAH,
ENSG00000225975, AGBL5-AS1, PPTC7, STEAP2-AS1, SELENOK, ZRANB2-DT, ZNF112, TRMT2A, RNU6-92P, SFI1, MEIS2, CNOT12, ENSG00000224358, MRPS16, RPL15, WAPL, ZNF564, ZMYM4, LSS, HSPE1-MOB4, ENSG00000233396, ENSG00000230530, RBM27, B3GALNT2, ENSG00000261215,
ATF3, ZW10, COL18A1, FAM135A, KMT2A, APOLD1, HSPB6, TOB1-AS1, ENSA, RPS6KB1, SMC1B, KREMEN1, ZNF25, CDKL3, ABCB8, ABT1, CPAP, DDX27, ENSG00000268107, PAM, RAPGEF2, ENSG00000176124, EZH1, CCNG1, ODAD4,
QTGAL, SNHG16, EHBP1, ARHGAP26, DNAJB12, NCOA5, FBXL3, CEP83, DCLRE1B, IKZF5, EHF, KHDC4, RNF19A, ENSG00000239969, RN7SL810P, CALM3, AP000769.2, RBM27-POU4F3, ATP11B, MYO1B, ANKHD1-EIF4EBP3, EMG1, LOC112268411, FAM169A, WHR1,
HDAC4-AS1, AL161757.2, ATP6V1D, CDH13-AS2, RPS26, CCDC88C-DT, NLK, RSL24D1, LARP7, ZNF567, LOC100652758, PPM1B, SSR1, ZSWIM6, ENSG00000214369, ENSG00000280277, P4HB, KMT5B, H2AC6, GNAI2, ELL, SREBF2, C19orf73, SORBS2, MIGA2,
POLH, SYMPK, GOLT1B, KIF18A, KHSRP, TUBB4B, RNVU1-22, EEF1A1, DAAM1, BCL3, AUTS2, FRG1CP, ABHD11, FDFT1, RINL, PFKFB4, XRCC3, HINFP, MAN1B1, RANBP2, ENSG00000272645, PPM1K, ENSG00000178882, YAP1P3, MSMO1,
RNU6-263P, DDX19B, ENSG00000279874, MYO10, ZNF37BP, LSM14A, AGPAT1, RSPRY1, ATP5MC1, TASOR2, FAF2, LOC730098, TRIP12, LINC01484, ENSG00000260608, PDE2A-AS1, TMBIM6, AC011455.1, PGM2L1, TMEM70, SLC25A25, OCA2, AL136307.1, ENSG00000249776, EVI5L,
SLCO5A1-AS1, BNIP3, ENSG00000240063, RAB3A, ANKZF1, RAB40B, ZNF8, ABI2, STAP2, TMEM52, NAMPT, NR3C2, MLLT1, EMC7, ENSG00000064489, ENSG00000251535, RNPC3-DT, MORC3, TENM2, LRRC27, SLC4A2, OBSL1, PPP1R11, MIR4470, HEXIM2,
MIA3, LOC105274304, LINC01409, MIR3180-5, DCUN1D4, ACOT8, ENSG00000270874, SBDSP1, MMUT, AC005759.1, ENSG00000282836, ENSG00000261071, LTBP4, BRPF1, DOCK4, PAM16, ZFTRAF1, BCKDHB, SDR39U1, CYRIB, CHTOP, FKBP3, HIBADH, ENSG00000275198, CDC50A,
CETN3, FBXL19, CENPF, CIAO2A, IFT20, RERGL, ENSG00000253964, ENSG00000266885, SEPTIN7P13, EIF4A3, ZDHHC14, SNX12, KANSL3, CBR3-AS1, HEATR5B, ZFR2, NAV2, ATPAF2, AKAP11, PUF60, ARF1, AFP, INPP5A, ZNF225-AS1, AMZ2,
LARS1, LINC01013, RPL27A, MIR3178, TIMCC, STRIP1, PCMTD1, MEA1, ZCCHC7, AC130710.1, AC093503.1, CD99P1, KPNA5, ZDHHC5, MYO5C, ENSG00000133961, MBTPS1, AP002856.2, SDE2, TIPARP, KIF2A, CENPX, KANSL2, ERAP1, KDM4B,
SECISBP2, JUP, EIF5B, SLC39A3, COPG1, ENSG00000230438, NPHP4, SOD2, KLHL26, ENSG00000256407, HNRNPA3P8, AL360270.3, PRPF39, DHX32, SUMF2, FLAD1, UBC, SLC15A4, HDAC4, NAIF1, TMEM65, NCAPG, STAU1, SYNPO2, ABI1,
ENSG00000267120, NIPA2, SFPQ, HBP1, ZCWPW2, UBE2Q1, ZNF224, SIRAL2, KDM3A, THAP9, ENSG00000269646, WDR36, Y_RNA, CNOT9, GPRC5B, CUEDC2, WHAMM, ABHD2, EBAG9, ZNF518A, LOC124902923, TBC1D9, GID8, ANKHD1-DT, ZNF526,
CAV1, ADGRL2, AC008738.1, LINC02453, ENOPH1, SLC37A4, ENSG00000237436, MDH2, CTNND2, TMEM14C, PRMT7, ENSG00000283563, HSBP1, NDUFAF8, DCAF16, MIR548AW, CDK5RAP3, RPS7P3, ZNF25-DT, ZSCAN10, TMEM143, TMEM43, PRDM10, AL359258.2, POU2F1,
ENSG00000276074, RFX1, ZNF106, TNC, GASK1B, CDK5, UHRF2, TMEM14B, TTC23, MRPL57, ENSG00000228801, ZNF687, AC008897.2, NAPB, DRC3, PAFAH2, HEY2-AS1, HNRNPDL, LINC02901, G3BP2, PRR14L, TOMM34, BLOC1S5-TXNDC5, ZNF451, GPR108,
SUSD6, AZI2, SMG5, LRRTM4-AS1, ZSWIM3, SUPT5H, AHCYL2, KLF6, MARS2, FASTKD1, LOC105371574, REST, MTND6P17, ZNF611, DUS3L, ENSG00000276089, SCARNA2, MTHFD1, PNRC1, NFATC2IP, PCYOX1, AC007405.3, ZNF559-ZNF177, NCBP1, BANP,
HHAT, MAGI1, KBTBD7, STXBP3, IREB2, ENSG00000250061, H2AC16, SLC35B3, GTF2H3, ENSG00000249378, MIR512-2, DET1, DGKQ, MXD1, FOXN2, SNX8, ZNF816-ZNF321P, AC145285.3, ENSG00000255073, VHL, CHMP7, SEPTIN2, RHOF, DNAJB5, PHLPP1,
ZNF219, ARFIP1, STRN, SLC39A7, ENSG00000236073, ENSG00000279753, MRPL24, SLC22A31, FANCM, PPP4R4, DISC1, TCFL5, IST1, TCF12, CER1, ENSG00000231770, HDLBP, LINC03017, PRR4, ZNF321P, DLEU2, ZBTB20, CHCHD3, STYX, TRIM22,
HEXIM1, VPS29, ZDHHC24, TNRC6B, ARFGAP3, KHK, ENSG00000262879, U2AF1L4, LAMP1, ARID4A, GNL1, SCAF1, AC091271.1, CANX, BMAL1, TRIB1, RNF40, PCGF3-AS1, BCL2L2-PABPN1, PIGF, DNPEP-AS1, PLXNC1, AC022098.4, MIR548AL, AL592431.1,
SUMO1, ZNF77, SNRNP70, LUC7L2, HEMK2, SNHG10, PSMD5, PRR11, OSR2, ERGIC2, MORC2, SPRYD3, PPARD, PI4K2A, LIX1, POT1, RABEP1, FZR1, DARS2, MIR933, HMG20B, MAFK, RANBP3-DT, RANBP3, OIP5-AS1,
DHDDS, AC010168.2, SRSF10, FRYL, PTPN23, GPATCH11, TC2N, IL23A, AC009126.1, ENSG00000261242, TCF3, TRAV6, LINC00471, MTNAP1, C2orf42, NGLY1, KAZALD1-DT, ENSG00000228288, AC105105.3, ENSG00000227946, SUGP1, KLHL28, LINC02722, SSR3, PJA2,
TOB2, ZNF141, EIF4A1, FANCA, CIC, RPL8, YJU2, AP4B1, AARS1, CISD1, LACTB2-AS1, AL353708.3, LINC01275, IFIT3, DENR, MRPS31, ZNF337-AS1, PTPRS, CLTCL1, LINC02511, PPP1CC, LINC00886, NEK3, ZNF692-DT, ZNF184,
MED26, FBXO24, FBH1, ENSG00000280134, HBS1L, PRKRIP1, PIM1, TOB1, TMCC1, CDKN2D, ASB7, MTG1, SREBF1, RNF130, PSMA3, ENSG00000150526, TRIM71, ZNF692, DUSP6, AC092944.1, SH3GL1, PPM1N, HIP1, UBE2B, ZNF335,
ATP5PD, ERRFI1, AC098934.4, ENSG00000244879, PRR3, COPB2-DT, ENSG00000258186, ZMIZ1, GATB, STX18, PKM, CEP295, ENSG00000260101, ERI1, MDC1, GMCL1, ADCK5, SEC23IP, DCAF7, ATF4, CYTH2, MIR3912, ENSG00000163156, RNF5, BRD2,
FOXP1, ELF2, PCBP2, SHARPIN, ZNF616, ULK1, CCT7, MMD, TMEM198, TIAM2, LRP3, RPL24, FGFR2, ZNF419, RBM12B, AC142472.1, ELMO1, LYSMD1, ANAPC5, TBC1D15, PIPOX, PKD1, ZNF527, MCMBP, RBPMS,
CYP51A1-AS1, ENSG00000273345, DNAJC17, NRL, NAA35, PCNX3, MTF2, MPND, PPP3CB, AGFG2, PSMA3-AS1, DDI2, RAB4A, AC137590.2, AC020551.1, RN7SKP175, ENSG00000279259, MT-CO3, MIR302CHG, CNNM2, CDK4, BCAS3, SPAST, THAP9-AS1, ENSG00000260018,
ENSG00000272192, ANKRD11, SLC49A4, LOC100996660, HDAC9, VIRMA-DT, SMAD3, SMIM7, ALG8, CHP1, WBP2, SELENOP, ZBTB38, CEP350, ERN1, HLTF, ZNF83, GPN3, TMEM208, DNPEP, PPCDC, GLRX5, DDX39A, UBB, GBA1LP,
PPP4R3B, CCAR2, SLC19A2, ENSG00000230310, ENSG00000267173, MYL5, LOC100506235, AC006159.2, ENSG00000262001, USO1, EDEM1, ENSG00000228262, USP36, KDM2A, LINC01551

Factor: SALL4 (spalt like transcription factor 4)
